Gene set: Human alphaherpesvirus 3 ubiquitin E3 ligase ICP0 (gene: ORF61)
Species: Homo sapiens
Database: Enrichr library Virus-Host PPI P-HIPSTer 2020
Set type: human proteins that interact, or are predicted to interact, with a virus or viral protein
Resource: http://phipster.org/

Genes (238):
AKTIP AMFR ANKRD17 ANKRD18A ANKRD28 ANKRD36 ARHGEF4 ATM BAG3 BAG6 BARD1 BCL3 BIRC2 BIRC6 BIRC7 BIRC8 BMI1 BRCA1 CAND1 CD8A CDC34 CDK2 CHFR COP1 CSNK2A1
CTNNB1 CUL1 CUL2 CUL3 CUL4A CUL5 ELAVL1 EP300 ESR1 EZR FAU FHL1 FHL2 FN1 GLMN GRB2 GSK3B HSP90AA1 HSP90AB1 ILK ISG15 ITGA4 KMT2D LIMS1 LNX1
LNX2 LONRF1 LONRF3 LRSAM1 MARCHF2 MDM2 MDM4 MEX3B MID1 MID2 MKRN1 MKRN3 MSN MUL1 MYLIP NEDD8 NEURL1B NFKB2 NFKBIA NFKBIB NOTCH1 NOTCH4 NSMCE2 PCGF1 PCGF2
PCGF3 PCGF5 PCGF6 PEX10 PEX2 PFAS PIAS1 PIAS2 PJA2 PML PPIL2 PPP1R12A PRPF19 Q3C1W6 RAD18 RAD23A RAD23B RAG1 RBBP6 RBX1 RCHY1 RFFL RFPL1 RFPL2 RFWD3
RING1 RNF10 RNF121 RNF126 RNF135 RNF138 RNF146 RNF152 RNF166 RNF175 RNF185 RNF187 RNF2 RNF20 RNF207 RNF212 RNF223 RNF26 RNF34 RNF4 RNF40 RNF41 RNF5 RNF7 RNF8
RPS27A SFN SIAH2 SP1 SPINK4 SQSTM1 SRC STAT1 STAT3 STUB1 SUMO1 SUMO2 SYVN1 TARS1 TEX14 TNKS TNKS2 TP53 TRAF3 TRAF4 TRAF6 TRIB3 TRIM10 TRIM11 TRIM13
TRIM15 TRIM17 TRIM21 TRIM22 TRIM23 TRIM25 TRIM26 TRIM27 TRIM28 TRIM3 TRIM31 TRIM32 TRIM33 TRIM34 TRIM37 TRIM40 TRIM48 TRIM49D1 TRIM5 TRIM54 TRIM55 TRIM56 TRIM62 TRIM63 TRIM69
TRIM72 TRIM73 TRIM74 TRIM75 TRIM8 TRIM9 TRIP6 TSG101 UBB UBC UBD UBE2A UBE2B UBE2C UBE2D1 UBE2D2 UBE2D3 UBE2D4 UBE2E1 UBE2E2 UBE2E3 UBE2F UBE2G1 UBE2G2 UBE2H
UBE2I UBE2J1 UBE2K UBE2L3 UBE2L6 UBE2M UBE2N UBE2O UBE2Q2 UBE2QL1 UBE2R2 UBE2S UBE2T UBE2U UBE2V1 UBE4A UBE4B UBOX5 UBQLN3 UBQLN4 UBQLNL UHRF1 UHRF2 USP39 VARS1
WDSUB1 XIAP YWHAB YWHAE YWHAG YWHAH YWHAQ YWHAZ YY1 ZFAND4 ZNRF1 ZNRF4 ZYX
